Organism: Homo sapiens
Source: Harmonizome dataset GO Molecular Function Annotations 2015
Set type: molecular function

Genes (117):
AHRR, ANKRD1, ATF2, ATF4, BEND6, BHLHE40, BHLHE41, BMAL1, CITED2, CLOCK, CNOT2, CREB1, CREBBP, CTBP1, ELANE, EOMES, FOXH1, GATA4, HDAC1, HDGF, HEYL, HIF1A, HIPK2, ISL1, JADE1,
JUN, KLF4, LHX2, LHX3, LIF, LMO2, MAMSTR, MED1, MED10, MED11, MED12, MED12L, MED13, MED13L, MED14, MED15, MED17, MED18, MED19, MED20, MED22, MED24, MED26, MED30, MED31,
MED4, MED6, MED7, MED8, MED9, MEF2A, MIXL1, MLIP, MYOCD, N4BP2L2, NACC2, NCOA1, NEUROD1, NFE2L1, NKX2-5, NOTCH1, NOTCH2, NR1H4, NR3C1, OLIG3, PHF12, PITX1, PITX2, POU1F1, POU3F1,
POU3F2, PPARA, PPARGC1A, PPARGC1B, PPRC1, RBBP8, RIOX2, SIN3A, SIN3B, SMAD4, SMARCA2, SMARCA4, SOX10, SOX11, SOX12, SOX3, SOX4, SPEN, SRF, TBX15, TBX18, TBX20, TBX6, TBXT, TCERG1,
TCF4, TCP10L, TDG, TFAP2A, TFAP2B, THRAP3, TLE1, TP53BP1, TRERF1, TWIST2, URI1, UXT, WBP2, WWOX, YAP1, ZFPM2, ZMYND8

Gene set: rna polymerase ii transcription factor binding transcription factor activity
Interacting selectively and non-covalently with an RNA polymerase II transcription factor, which may be a single protein or a complex, in order to modulate transcription. A protein binding transcription factor may or may not also interact with the template nucleic acid (either DNA or RNA) as well. (Gene Ontology, GO_0001076)
Link: http://amigo.geneontology.org/amigo/term/GO:0001076
